Organism: Homo sapiens
Source: Rat Genome Database disease ontology annotations
Evidence codes: IAGP association of genotype and phenotype

Genes annotated directly (1):
- IL6ST (interleukin 6 cytokine family signal transducer): IAGP from ClinVar; IAGP from OMIM; IAGP from ClinVar PMID:17576681; 2 more

Disease: hyper IgE recurrent infection syndrome 4
A hyper IgE syndrome that has material basis in homozygous mutation in the IL6ST gene on chromosome 5q11.
Identifier: DOID:0080596
Synonyms: HIES4
Parent terms: is a autosomal recessive disease; is a hyper IgE syndrome
